Set: pbs-6
Species: Caenorhabditis elegans
Database: WormEnrichr library PPI Hubs BioGRID 2018
Set type: interaction partners of the named gene

Genes (17):
- vha-16 (V-type proton ATPase subunit)
- sna-3 (NADAR domain-containing protein)
- gsy-1 (Glycogen)
- cyk-3 (Ubiquitin carboxyl-terminal hydrolase cyk-3)
- brp-1 (uncharacterized protein)
- gldi-4 (ZZ-type domain-containing protein)
- nhr-111 (Nuclear hormone receptor family member nhr-111)
- wve-1 (WH2 domain-containing protein;Wiskott-Aldrich syndrome protein family member)
- thum-1 (THUMP domain-containing protein)
- eif-2Balpha (Translation initiation factor eIF2B subunit alpha)
- acly-1 (putative ATP-citrate synthase)
- ndub-10 (NADH dehydrogenase)
- clpf-1 (Clp1 C-terminal domain-containing protein;Protein clpf-1)
- mthf-1 (putative methylenetetrahydrofolate reductase (NADPH))
- fbxa-166 (F-box domain-containing protein)
- ZC411.1
- knl-1 (Outer kinetochore KNL1 complex subunit knl-1)
